Organism: Pseudomonas aeruginosa PAO1
Source: Gene Ontology annotations
Aspect: biological process
Evidence codes: IEA electronic annotation

Genes annotated directly (1):
- hemE (uroporphyrinogen decarboxylase): involved in, IEA

Further genes annotated to more specific terms (24):
bphO hemC pigA fpr hemN PA0112 hemF nirJ PA0513 nirD nirN PA0510 nirL hemD PA0512 hemH cysG PA0386 PA0113 cyoE2 PA4615 hemB cobA PA5257

GO term: porphyrin-containing compound metabolic process
The chemical reactions and pathways involving any member of a large group of derivatives or analogs of porphyrin. Porphyrins consists of a ring of four pyrrole nuclei linked each to the next at their alpha positions through a methine group.
Identifier: GO:0006778
Parent terms: is a tetrapyrrole metabolic process
Child terms with annotated genes: porphyrin-containing compound biosynthetic process (20); porphyrin-containing compound catabolic process (4); heme metabolic process (23); uroporphyrinogen III metabolic process (1)
